Organism: Homo sapiens
Source: Enrichr library GeDiPNet 2023
Set type: genes associated with a disease
Resource: http://gedipnet.bicnirrh.res.in/

Genes (48):
AGT, AKT1, ANKS6, APC2, ASCL1, ATN1, COL6A1, COL6A2, COL6A3, CRPPA, DDX6, DIS3L2, DSP, EDN1, EDN3, FGF8, FLCN, FLI1, FLNB, FOXC2, GATA2, GDNF, H19, HIC1, IGF2,
KAT8, MT-TE, MYH7, NF1, NOS2, PAFAH1B1, PCGF2, PHOX2B, PIK3CA, PRKCSH, PTPN11, PYGM, RET, SLC26A3, SMOC1, SOS1, STRA6, TF, TRMU, WDR37, YWHAE, ZMIZ1, ZNF292

Gene list: Cardiovascular Abnormalities
